# muscle missing WBPhenotype:0001597

Organism: Caenorhabditis elegans
Source: WormEnrichr library Phenotypes WormBase 2018
Set type: genes associated with a phenotype

Genes (10):
- cbp-1 (Protein cbp-1)
- clec-178 (C-type lectin domain-containing protein)
- lag-1 (Suppressor of hairless protein homolog)
- lag-2 (Protein lag-2)
- lit-1 (Serine/threonine kinase NLK)
- med-1 (GATA-type domain-containing protein)
- med-2 (GATA-type domain-containing protein)
- pal-1 (Homeobox protein pal-1)
- pie-1 (Pharynx and intestine in excess protein 1)
- skn-1 (BZIP domain-containing protein;Protein skinhead-1)
